mmu-miR-7066-5p
Mus musculus, DIANA-TarBase v9

Targets supported by HITS-CLIP (20):
- Prpf8 (pre-mRNA processing factor 8)
- Eps15 (EGFR pathway substrate 15)
- Rrm1 (ribonucleotide reductase M1)
- Zfand5 (zinc finger, AN1-type domain 5)
- Knop1 (lysine rich nucleolar protein 1)
- Ranbp6 (RAN binding protein 6)
- Ahdc1 (AT hook, DNA binding motif, containing 1)
- Taf5 (TATA-box binding protein associated factor 5)
- Plk3 (polo like kinase 3)
- Grwd1 (glutamate-rich WD repeat containing 1)
- Eef1b2 (eukaryotic translation elongation factor 1 beta 2)
- Tes (testin LIM domain protein)
- Trio (triple functional domain (PTPRF interacting))
- Slc16a10 (solute carrier family 16 (monocarboxylic acid transporters), member 10)
- Arid2 (AT-rich interaction domain 2)
- Tonsl (tonsoku-like, DNA repair protein)
- Tor4a (torsin family 4, member A)
- Ice1 (interactor of little elongation complex ELL subunit 1)
- Kdm2a (lysine (K)-specific demethylase 2A)
- H1f0 (H1.0 linker histone)
